Transcription factor: FIZ1 (FLT3 interacting zinc finger 1)
Species: Homo sapiens
Database: ChEA3 tissue library, endocrine glands
Content: genes co-expressed with the factor in samples of this tissue

Co-expressed genes (300):
TAF6, ZBTB22, PRR14, ZNF865, AGPAT1, CPTP, F8A1, HIRIP3, ARSA, ZNF575, SMARCD1, SLC39A1, PPP1R11, AXIN1, TCEAL3, ABHD8, CENPS, RAB11B, ZNF768, PTPA, TNK1, SART1, MLF2, SLC35A4, COQ8B,
CAPNS1, PTMS, HMCES, XXCOS-LUCA11.5, FBRS, AP1M2, C19orf73, ZNF784, EMD, SDF4, CDIPT, TSPAN9, CENPB, ODAD4, RP11-677M14.5, TSR2, ZNF428, SORBS3, PRKCSH, SACK1H, ARF3, PPM1J, TNIP2, SLC25A11, LSR,
CRB3, TBL3, CDK16, NR1H2, FBXW4, TEAD3, YJU2, RETREG2, GNL1, GTF2F1, TTC9, GSK3A, PRSS42P, ANAPC2, RAB25, CA11, CAMSAP3, SCAF1, SRRT, BEX5, NFKBIL1, RPL8, SLC39A7, DENND1C, FLOT1,
BCORL1, ARTN, RING1, PIGQ, EIF3C, LPAR2, PGRMC2, NUCB1, SIRT4, HNRNPA0, GNB2, SH2B2, UPF1, CDK11B, RAB7A, RXRB, IKBKGP1, TMEM141, DNAJB2, PRR36, SMPD2, KLK13, RABGGTA, SLC25A23, ZBTB4,
NRSN2, ZNF837, SF3B4, NAGA, ZBTB42, IRX2-DT, REXO4, FBXL16, RAB5B, KRTCAP3, ATP13A1, SCMH1, SAP30BP, YWHAE, DVL3, ZDHHC8, PRRC2A, CNKSR1, MRTFA, SIGIRR, PPARD, CSNK1D, USF2, SF3A2, PTDSS2,
SAMD10, GIT1, U2AF2, ENTPD2, BCAR1, PRR12, MLLT1, AIP, THAP4, CDC37, ZNF777, ZNF467, SSBP4, ARL8A, SPRYD3, DDR1, PIP5K1C, LINGO1, HACL2, PPDPF, CAPG, METRNL, AGAP3, OR7E14P, NECTIN2,
ASCC2, SNORC, FAAH2, CCHCR1, RAB11FIP3, TRIR, AAMP, TRIM47, CCDC92, HNRNPH3, EEFSEC, ZC3H3, TEX261, RP11-426L16.10, DMTN, SHB, SLC12A4, TMUB1, SLC75A1, TMEM129, PRSS16, TMED9, HSD17B14, CEP170B, YKT6,
AC006449.1, AC006449.2, NAXE, SERINC2, GARIN5A, XAB2, DYNC2I2, TAF15, PCGF2, TLE5, ZNF213, PLEKHB1, ALG12, HABP4, ABHD16B, AGPAT2, PFDN6, PGAP6, GTPBP6, CANT1, TNFSF12, STK16, HRAS, RP11-848P1.7, UBALD2,
TUSC1, GMIP, FCF1P2, NFIC, RHOT2, B3GALT6, PAXX, GPR27, LMTK3, EPOP, NAA20, ZNF579, ZER1, ZNHIT2, NCSTN, RALY, PRR22, SPINT1, CHMP6, DYNLRB2, PRSS8, ST14, PDAP1, S100A11, CYB561,
ZNF219, UCK1, RAB41, DCTN1, ZNF821, CD164L2, RP13-608F4.5, PYGO2, FKBP8, ROM1, CPLANE2, TMEM54, CHMP1A, ADGRL1, TMEM125, PERP, TRIM26, ZNF580, RASSF7, CIZ1, MRPL38, CLDN7, SH3GLB2, GAA, PCSK1N,
GGN, ATN1, FBXO44, TICAM1, MYL12B, SMKR1, ITM2C, PHLDA3, FOXP4, DDAH2, DNAL4, ANXA11, TGFBR3L, CCDC106, STXBP2, VMA22, LDOC1, RSAD1, SRPRA, VAMP8, ASB12, APH1A, TOMM40L, SP2, SSH3,
PACS1, NR2F6, MAGEE1, SUPT5H, GORASP1, COPZ1, HNRNPAB, GPR143, VARS2, PLEKHF1, SHTN1, RNF31, NPM2, ARPC5L, CSRP1, AKT1, BORCS6, ATP5PBP5, SERP2, DAXX, PKP3, TAF6L, ARHGDIA, HSF1, ACTR1B
